# trophectoderm cell degeneration

Organism: Mus musculus
Source: Mouse Genome Informatics, Mammalian Phenotype annotations of single-gene genotypes

a retrogressive impairment of function or destruction of trophectoderm cells

Genes whose perturbation gives this phenotype (2):
- Hba (hemoglobin alpha chain complex): Hba<b2(th)>/Hba<b2(th)> PMID:7450330; Hba<b3(th)>/Hba<b3(th)> PMID:7450330
- Smarca5 (SNF2 related chromatin remodeling ATPase 5): Smarca5<tm1Ais>/Smarca5<tm1Ais> PMID:14617767

Identifier: MP:0012120
Parent terms: is a abnormal extraembryonic tissue physiology
